PMC8933915-12935 2022 2542 MOESM1 ESM.xlsx-MCF-7-MET Vs MCF-7 CTR-Unnamed 21 MET
Homo sapiens, Enrichr library Rummagene kinases

Study: PMC8933915
Set type: gene sets mined from supplementary tables of open-access papers
Resource: https://rummagene.com/

Genes (145):
- NCAPH (non-SMC condensin I complex subunit H)
- USP5 (ubiquitin specific peptidase 5)
- S100A7 (S100 calcium binding protein A7)
- MRPL49 (mitochondrial ribosomal protein L49)
- CDCA3 (cell division cycle associated 3)
- BRI3BP (BRI3 binding protein)
- SHCBP1 (SHC binding and spindle associated 1)
- GAL (galanin and GMAP prepropeptide)
- NUBP1 (NUBP iron-sulfur cluster assembly factor 1, cytosolic)
- CDC45 (cell division cycle 45)
- HSPH1 (heat shock protein family H (Hsp110) member 1)
- TFIP11 (tuftelin interacting protein 11)
- GUCY1A2 (guanylate cyclase 1 soluble subunit alpha 2)
- DDX39A (DExD-box helicase 39A)
- TOMM40 (translocase of outer mitochondrial membrane 40)
- TFF1 (trefoil factor 1)
- ATF5 (activating transcription factor 5)
- NOP16 (NOP16 nucleolar protein)
- NCAPG2 (non-SMC condensin II complex subunit G2)
- SGK3 (serum/glucocorticoid regulated kinase family member 3)
- MMP16 (matrix metallopeptidase 16)
- SFXN2 (sideroflexin 2)
- GINS3 (GINS complex subunit 3)
- S100A7A (S100 calcium binding protein A7A)
- E2F2 (E2F transcription factor 2)
- KIF4B (kinesin family member 4B)
- PSMC3IP (PSMC3 interacting protein)
- ESCO2 (establishment of sister chromatid cohesion N-acetyltransferase 2)
- NR5A2 (nuclear receptor subfamily 5 group A member 2)
- RUMY3 (RUMY family member 3)
- CHURC1-FNTB (CHURC1-FNTB readthrough)
- S100A8 (S100 calcium binding protein A8)
- SKP2 (S-phase kinase associated protein 2)
- PADI2 (peptidyl arginine deiminase 2)
- PMP22 (peripheral myelin protein 22)
- LANCL2 (LanC like glutathione S-transferase 2)
- NCOA5 (nuclear receptor coactivator 5)
- TCF19 (transcription factor 19)
- RUMY4 (RUMY family member 4)
- POLE4 (DNA polymerase epsilon 4, accessory subunit)
- BRCA1 (BRCA1 DNA repair associated)
- CNIH2 (cornichon family AMPA receptor auxiliary protein 2)
- MAD2L1 (mitotic arrest deficient 2 like 1)
- IL20 (interleukin 20)
- RUMY1 (regulator of UNG2 and MKLN1 interacting yippee protein 1)
- PTPRG (protein tyrosine phosphatase receptor type G)
- SPC25 (SPC25 component of NDC80 kinetochore complex)
- FNTB (farnesyltransferase, CAAX box, subunit beta)
- CCL2 (C-C motif chemokine ligand 2)
- DDIAS (DNA damage induced apoptosis suppressor)
- OLFM1 (olfactomedin 1)
- GNL2 (G protein nucleolar 2)
- DSN1 (DSN1 component of MIS12 kinetochore complex)
- PDCL3 (phosducin like 3)
- HMBS (hydroxymethylbilane synthase)
- NR4A3 (nuclear receptor subfamily 4 group A member 3)
- AADAT (aminoadipate aminotransferase)
- FBXO5 (F-box protein 5)
- RPA2 (replication protein A2)
- RNASEH2A (ribonuclease H2 subunit A)
- NUDC (nuclear distribution C, dynein complex regulator)
- MCM10 (minichromosome maintenance 10 replication initiation factor)
- FANCD2 (FA complementation group D2)
- C8orf44-SGK3 (C8orf44-SGK3 readthrough)
- KIF4A (kinesin family member 4A)
- CBX5 (chromobox 5)
- SFPQ (splicing factor proline and glutamine rich)
- GINS1 (GINS complex subunit 1)
- NDC80 (NDC80 kinetochore complex component)
- CCNA2 (cyclin A2)
- BUB1 (BUB1 mitotic checkpoint serine/threonine kinase)
- FEN1 (flap structure-specific endonuclease 1)
- DDX56 (DEAD-box helicase 56)
- ARHGEF39 (Rho guanine nucleotide exchange factor 39)
- SNRNP25 (small nuclear ribonucleoprotein U11/U12 subunit 25)
- TRMU (tRNA mitochondrial 2-thiouridylase)
- POGLUT2 (protein O-glucosyltransferase 2)
- RRM2 (ribonucleotide reductase regulatory subunit M2)
- PCDHGC3 (protocadherin gamma subfamily C, 3)
- UBE2S (ubiquitin conjugating enzyme E2 S)
- TRAIP (TRAF interacting protein)
- FTSJ1 (FtsJ RNA 2'-O-methyltransferase 1)
- CENPN (centromere protein N)
- SPAG5 (sperm associated antigen 5)
- NMU (neuromedin U)
- PCDH19 (protocadherin 19)
- PRKAR1B (protein kinase cAMP-dependent type I regulatory subunit beta)
- S100A9 (S100 calcium binding protein A9)
- SUV39H1 (SUV39H1 histone lysine methyltransferase)
- MKI67 (marker of proliferation Ki-67)
- ADORA1 (adenosine A1 receptor)
- GINS2 (GINS complex subunit 2)
- CDC6 (cell division cycle 6)
- RBM14-RBM4 (RBM14-RBM4 readthrough)
- EFEMP1 (EGF-like fibulin extracellular matrix protein 1)
- UHRF1 (ubiquitin like with PHD and ring finger domains 1)
- CENPI (centromere protein I)
- POGLUT1 (protein O-glucosyltransferase 1)
- ZWINT (ZW10 interacting kinetochore protein)
- HMGB3 (high mobility group box 3)
- RUMY2 (RUMY family member 2)
- KIF20A (kinesin family member 20A)
- KIF22 (kinesin family member 22)
- DNAJA1 (DnaJ heat shock protein family (Hsp40) member A1)
- CENPF (centromere protein F)
- USP11 (ubiquitin specific peptidase 11)
- CFB (complement factor B)
- MPDU1 (mannose-P-dolichol utilization defect 1)
- NCAPG (non-SMC condensin I complex subunit G)
- LRR1 (leucine rich repeat protein 1)
- TIMELESS (timeless circadian regulator)
- CCNE2 (cyclin E2)
- TEX30 (testis expressed 30)
- BIRC5 (baculoviral IAP repeat containing 5)
- CCNF (cyclin F)
- NDUFA6 (NADH:ubiquinone oxidoreductase subunit A6)
- LMNB1 (lamin B1)
- TFF3 (trefoil factor 3)
- CRELD2 (CRELD disulfide isomerase 2)
- GTSE1 (G2 and S-phase expressed 1)
- REEP1 (receptor accessory protein 1)
- RTKN2 (rhotekin 2)
- TEX14 (testis expressed 14, intercellular bridge forming factor)
- TOE1 (target of EGR1, exonuclease)
- S100A7P3 (S100 calcium binding protein A7 pseudogene 3)
- BORCS7 (BLOC-1 related complex subunit 7)
- KIFC1 (kinesin family member C1)
- WDR62 (WD repeat domain 62)
- E2F8 (E2F transcription factor 8)
- HMMR (hyaluronan mediated motility receptor)
- CLSPN (claspin)
- RBM14 (RNA binding motif protein 14)
- STC1 (stanniocalcin 1)
- TIMM50 (translocase of inner mitochondrial membrane 50)
- E2F7 (E2F transcription factor 7)
- EXO1 (exonuclease 1)
- DEPDC1 (DEP domain containing 1)
- ELOVL4 (ELOVL fatty acid elongase 4)
- COQ2 (coenzyme Q2, polyprenyltransferase)
- KIF2C (kinesin family member 2C)
- PLK1 (polo like kinase 1)
- LRRN1 (leucine rich repeat neuronal 1)
- CDC25A (cell division cycle 25A)
- BRINP3 (BMP/retinoic acid inducible neural specific 3)
- FAABTP (fatty acid amide binding transmembrane protein)
